regulation of axon extension involved in axon guidance
Canis lupus familiaris, Gene Ontology annotations

Any process that modulates the frequency, rate or extent of axon extension involved in axon guidance.

Identifier: GO:0048841
Parent terms: is a regulation of axon extension
Regulates: regulates axon extension involved in axon guidance
Child terms with annotated genes: positive regulation of axon extension involved in axon guidance (2)
Aspect: biological process
Evidence codes: IEA electronic annotation

Genes annotated directly (3):
- PLXNA3 (plexin A3): involved in, IEA
- PLXNA4 (plexin A4): involved in, IEA
- SEMA3A (semaphorin 3A): involved in, IEA

Further genes annotated to more specific terms (2):
BMPR2, DSCAM
